adenine phosphoribosyltransferase activity (GO:0003999)
Homo sapiens, miEAA, GO Annotations indirect mature

microRNAs (5):
- hsa-miR-15b-5p
- hsa-let-7b-5p
- hsa-miR-484
- hsa-miR-10a-5p
- hsa-miR-324-3p
